mmu-miR-223-3p
Mus musculus, RegNetwork

Targets (383):
1810055G02Rik, 2410004B18Rik, 4930517O19Rik, Aadat, Abhd13, Abl2, Abracl, Acaa2, Acsl3, Acvr2a, Adamts9, Adcy1, Adgrb3, Adk, Aff2, Agtpbp1, Ahsa2, Alcam, Ankrd17, Ankrd40, Anks1b, Apool, Arid1a, Arid4b, Arl4c,
Armc1, Armcx1, Arpp19, Arvcf, Asph, Atl3, Atp1b1, Atp2b1, Axin2, B3gnt5, BC067074, Brinp3, Brpf3, Cacna2d1, Cbfb, Cbx1, Cbx5, Ccdc22, Ccl3, Ccnb3, Ccrl2, Cd2ap, Cdh12, Cdk17, Celf2,
Cers6, Cflar, Clvs1, Cmtm3, Cnep1r1, Cnot1, Cnot2, Cnst, Cntln, Cntn4, Col1a1, Cops2, Cox16, Cpeb3, Cpne4, Crebzf, Csnk1g1, Cutc, Cycs, D430041D05Rik, Dbc1, Dbndd2, Ddit4, Dennd5b, Derl1,
Dmrt3, Dnd1, Dnm1, Dusp10, Dusp2, Dusp8, Dync1i2, E2f1, Ebf2, Ebf3, Efna1, Eif2a, Eif4g2, Eif5b, Elk1, Epb41l3, Eras, Erlec1, Etl4, Eva1a, F3, Fam168a, Fam199x, Fat1, Fbxo25,
Fbxo8, Fbxw7, Fgfr2, Fkbp9, Fndc4, Foxo3, Frmd4a, Fubp1, Gabra5, Gadd45a, Galnt7, Garre1, Gm5084, Gpam, Gpatch2, Gpr22, Gria3, Gzmb, Haus6, Hebp1, Hhex, Hlf, Hmgxb3, Hoxc6, Hs3st5,
Hsp90b1, Hspa1l, Hspa5, Hsph1, Ifngr1, Igf1r, Il19, Il23a, Il6, Il6st, Inip, Inpp5b, Kat6a, Kcne2, Kcnk6, Kctd5, Kdm6a, Kif4, Klc1, Klhl1, Kmt2c, Kpna3, Krt36, Lats1, Lelp1,
Lif, Lim2, Lingo1, Lmo2, Lrch1, Lrrc8d, Lyzl6, Macf1, Mafb, Magee1, Map1b, Map4, Marchf10, Mecp2, Mef2c, Megf11, Mff, Mga, Mgarp, Mitf, Mmp16, Morf4l1, Moxd1, Mpz, Msi2,
Mt2, Mtpn, Mybpc3, Myh10, Myo1e, Naa30, Naa50, Nck1, Ndnf, Nefh, Nfat5, Nfia, Nfib, Nhlh2, Nlrp3, Nmnat3, Notum, Nppc, Nup205, Nutf2, Nxf1, Nxnl2, Nxpe3, Oaz2, Ola1,
Olfm1, Osgepl1, Otud4, Pabir1, Papola, Parp6, Parp9, Pax3, Pcdh12, Pcdh17, Pdpk1, Pds5b, Pea15a, Phf20l1, Phip, Phka1, Pi4k2a, Pik3c2a, Pik3cb, Pitx1, Pknox1, Pkp2, Pkp4, Plagl2, Plce1,
Plekhb1, Plekhh1, Pola2, Ppp1r14b, Ppp1r1a, Ppp2cb, Ppp2r2d, Pramel25, Pramel39-ps, Prdm1, Prkar2b, Prmt8, Prpf39, Prr5l, Prss42, Ptbp2, Ptchd1, Ptk2, Ptpn4, Pum2, Pvt1, Qki, Qtman, Rab8b, Rab9,
Rabgap1l, Rad51c, Ralgps2, Rap2a, Rasa1, Rbpj, Rc3h1, Rcn2, Rer1, Rex2, Rgs10, Rhob, Rhoj, Rnf145, Rnf19b, Rnf34, Rnf4, Rps6kb1, Rras2, Rubcnl, Sar1b, Sart3, Scaf8, Scn1a, Scn2a,
Scn3a, Scube2, Selenof, Selenot, Septin8, Sgms2, Sh2d1a, Sh3gl3, Sh3pxd2b, Sir2l1, Sirt5, Skor1, Slc1a6, Slc22a4, Slc23a2, Slc24a2, Slc35f1, Slc38a1, Slc39a1, Slc39a14, Slc4a4, Slc8a1, Smad1, Smarcd1, Smco2,
Smoc1, Snai2, Snrnp27, Snx16, Son, Sox11, Sox6, Sp110, Sp3, Spag9, Srek1, Srgap3, Srp54a, Srpk2, Srsf11, St7, Stc2, Stim1, Stim2, Stk39, Stmn1, Stpg3, Syncrip, Synj2bp, Tceal1,
Tcerg1, Tet3, Tex261, Tgfbr1, Tgfbr3, Tial1, Tmc1, Tmem106b, Tmem132e, Tmem170, Tmem64, Tmem87b, Tmigd1, Tmprss11e, Tmtc2, Tnfrsf19, Tnrc6b, Tomm5, Tpbg, Treml2, Tsga10, Tshz3, Tspan7, Ubac1, Ubap2,
Ube2a, Ube2q2, Ube2ql1, Ubtf, Uhrf2, Ulk2, Uqcc1, Uso1, Usp10, Usp14, Vamp2, Vim, Wasl, Wbp1l, Wdr43, Wdr62, Wwtr1, Xpot, Yae1d1, Ybx2, Ywhah, Zbtb10, Zbtb18, Zbtb9, Zc3h11d,
Zcchc14, Zfhx3, Zfp617, Zfx, Zfyve16, Zpbp2, Zpr1, Zxdc
